Disease: proteosome-associated autoinflammatory syndrome 2
Species: Danio rerio
Database: Alliance of Genome Resources disease annotations
Description: A proteasome-associated autoinflammatory syndrome that is characterized by severe inflammatory neutrophilic dermatitis, autoimmunity, and variable immunodeficiency and that has material basis in heterozygous mutation in the POMP gene on chromosome 13q12.
Identifier: DOID:0060914
Synonyms: POMP-RELATED CONDITION; PRAAS2
Parent terms: is a autosomal dominant disease; is a proteasome-associated autoinflammatory syndrome
Evidence codes: IEA electronic annotation

Associated genes (1):
- pomp (proteasome maturation protein): implicated via orthology, IEA based on POMP (Hsa)
